Set: OE33 OESOPHAGUS
Species: Homo sapiens
Database: Enrichr library Cancer Cell Line Encyclopedia
Set type: genes highly expressed in a cancer cell line relative to other lines
Resource: https://portals.broadinstitute.org/ccle/home

Genes (71):
ADGRF1 PADI1 SOCS7 LOC440434 RASSF10 PSMD3 PRNT ORC5 MUC4 STPG4 STARD3 DDX52 SFR1 FKBP10 KLK5 SCARNA2 LMTK2 DLD LOC100506312 H4C6 KLHL11 ANKIB1 CDK12 LOC100506377 LOC339894
LOC201651 ATG12 ESF1 LOC641364 ELF5 TNKS2 NUFIP2 FER1L4 GTPBP10 DHRS9 CNNM1 UBA6 DUS4L ACTL8 LOC100505912 ARMC10 TADA2A BCL2L15 SLC22A3 SAMTOR TIPARP-AS1 CAPZA2 SAMD12 TAOK1 KMT2E-AS1
MMP7 RNF141 LOC732275 ZNF277 FOXN2 VPS50 SYT16 MRPL45 LSMEM1 IL33R ANKRD22 LOC100507064 LOC285441 CCN6 RPL23 PRKAG3 CFAP69 STK32C OR7A17 KATNBL1 MIEN1
